positive regulation of triglyceride storage
Gallus gallus, Gene Ontology annotations

Any process that increases the rate, frequency or extent of sequestering of triglyceride. Triglyceride sequestration is the process of binding or confining any triester of glycerol such that it is separated from other components of a biological system.

Identifier: GO:0010890
Synonyms: positive regulation of sequestering of triacylglycerol; positive regulation of sequestering of triglyceride; positive regulation of triglyceride sequestration
Parent terms: is a positive regulation of lipid storage; is a regulation of triglyceride storage
Regulates: positively regulates triglyceride storage
Aspect: biological process
Evidence codes: IBA biological aspect of ancestor

Genes annotated directly: involved in, IBA (5):
- A0A8V1A4S8
- PLIN2 (perilipin 2)
- PLIN3 (perilipin 3)
- PLIN4 (perilipin 4)
- PLIN5 (perilipin 5)
